Organism: Mus musculus
Source: Enrichr library MGI Mammalian Phenotype Level 4 2024
Set type: genes associated with a phenotype
Resource: http://www.informatics.jax.org/

Genes (17):
Dyrk1a, Fmr1, Frmd5, Mir501, Mir592, Myt1l, Nsf, Rab39b, Sipa1l1, Slc24a3, Slitrk4, Supt16, Svbp, Syn2, Taok1, Ube3a, Wwox

Gene list: Decreased Social Investigation MP:0021111
